ARHGEF40 (Homo sapiens): relations recorded in curated interaction databases

ARHGEF40 interacts with ABRAXAS2 (IntAct/BioGRID) [PMID 32203420]; ALDH18A1 (IntAct/BioGRID) [PMID 32203420]; APP (BioGRID) [PMID 21832049]; ARHGEF11 (IntAct/BioGRID) [PMID 32203420]; ARHGEF12 (BioGRID) [PMID 29467281]; ATG16L1 (BioGRID) [PMID 37689310]; AZGP1 (IntAct/BioGRID) [PMID 32203420]; BRD1 (BioGRID) [PMID 31753913]; CASP14 (IntAct/BioGRID) [PMID 32203420]; CBY2 (IntAct/BioGRID) [PMID 25416956]; CD2BP2 (IntAct/BioGRID) [PMID 32203420]; CD6 (BioGRID) [PMID 33961781]; CDC42 (BioGRID) [PMID 31871319]; CFH (BioGRID) [PMID 34943047]; CHCHD2 (IntAct/BioGRID) [PMID 32203420]; CXCR4 (BioGRID) [PMID 33961781]; DCAF4 (BioGRID) [PMID 37689310]; DSG1 (IntAct/BioGRID) [PMID 32203420]; DUS3L (IntAct/BioGRID) [PMID 32203420]; DYRK1B (IntAct/BioGRID) [PMID 32203420]; FBL (BioGRID) [PMID 33961781]; FTL (BioGRID) [PMID 33961781]; GCGR (BioGRID) [PMID 33961781]; GPSM2 (IntAct/BioGRID) [PMID 32296183]; H2BW1 (BioGRID) [PMID 33961781].
ARHGEF40 interacts with HNRNPCL2 (BioGRID) [PMID 33961781]; INSRR (BioGRID) [PMID 33961781]; KPRP (IntAct/BioGRID) [PMID 32203420]; LGR4 (BioGRID) [PMID 24639526]; LMBR1L (BioGRID) [PMID 31073040]; LPAR4 (IntAct/BioGRID) [PMID 28514442, 33961781]; LRRC31 (BioGRID) [PMID 33005030]; MAGEA8 (BioGRID) [PMID 33961781]; MAPT (HPRD) [PMID 16143467]; MYC (BioGRID) [PMID 29467282]; MYCBP (IntAct/BioGRID/HPRD) [PMID 16169070]; NEK6 (BioGRID) [PMID 36736316]; NTRK1 (BioGRID) [PMID 25921289]; P2RY10 (BioGRID) [PMID 33961781]; P4HA1 (BioGRID) [PMID 33961781]; PIP (IntAct/BioGRID) [PMID 32203420]; PLEKHG4B (IntAct/BioGRID) [PMID 32203420]; PPIL4 (IntAct/BioGRID) [PMID 32203420]; RAC1 (BioGRID) [PMID 31871319]; RAC2 (BioGRID) [PMID 31871319]; RAC3 (BioGRID) [PMID 31871319]; RAF1 (BioGRID) [PMID 36244648]; RYBP (IntAct) [PMID 34316702]; SERPINB3 (IntAct/BioGRID) [PMID 32203420]; SLIRP (IntAct/BioGRID) [PMID 32203420].
ARHGEF40 interacts with SOX2 (BioGRID) [PMID 34732716]; SPANXN2 (BioGRID) [PMID 33961781]; SPIN3 (IntAct/BioGRID) [PMID 32203420]; SQSTM1 (BioGRID) [PMID 33545068]; SRRT (IntAct/BioGRID) [PMID 32203420]; STC2 (IntAct/BioGRID/HPRD) [PMID 16169070]; TAC1 (IntAct/HPRD) [PMID 16169070]; TGM3 (IntAct/BioGRID) [PMID 32203420]; TNKS (IntAct/BioGRID) [PMID 32203420]; TNKS2 (IntAct/BioGRID) [PMID 32203420]; TOP3B (BioGRID) [PMID 35748872]; TRIM67 (BioGRID) [PMID 36215168]; TWNK (IntAct) [PMID 32203420]; VIRMA (BioGRID) [PMID 29507755]; ZRANB1 (BioGRID) [PMID 35944360].